cardiac atrium morphogenesis
Homo sapiens, Gene Ontology annotations

The process in which the cardiac atrium is generated and organized. A cardiac atrium receives blood from a vein and pumps it to a cardiac ventricle.

Identifier: GO:0003209
Parent terms: is a cardiac chamber morphogenesis; part of cardiac atrium development
Child terms with annotated genes: cardiac atrium formation (2); cardiac right atrium morphogenesis (2); atrial cardiac muscle tissue morphogenesis (5); atrial septum morphogenesis (11)
Aspect: biological process
Evidence codes: IEA electronic annotation; ISS sequence or structural similarity

Genes annotated directly (3):
- NOTCH1 (notch receptor 1): involved in, ISS; IEA
- ENG (endoglin): involved in, ISS; IEA
- DLL4 (delta like canonical Notch ligand 4): involved in, ISS; IEA

Further genes annotated to more specific terms (18):
ACVR1, BMP10, BMP2, BMPR2, GATA4, HEY2, ISL1, MESP1, MYH6, NKX2-5, NOG, NOTCH2, PROX1, SHOX2, SOX4, TBX20, TGFB2, ZFPM1
